Organism: Rattus norvegicus
Source: Rat Genome Database disease ontology annotations
Evidence codes: IDA direct assay; IEP expression pattern; IMP mutant phenotype; ISO sequence orthology

Genes annotated directly (158):
- Kcnj11 (potassium inwardly-rectifying channel, subfamily J, member 11): IEP PMID:21250976
- Gstt1: IEP PMID:37033969
- Sell: IEP PMID:7537789
- Glo1 (glyoxalase 1): IMP PMID:19211689
- Hmox1: treatment, IMP PMID:21291499
- Stat6: severity, ISO PMID:12709397
- Cd14: ISO PMID:10966493
- Fgg: IEP PMID:21685370
- Gfer: IEP PMID:20332418 | treatment, ISO PMID:20332418
- Tlr4: ISO PMID:11801667; ISO PMID:20130923 | treatment, IDA PMID:23239000
- Fn1: IEP PMID:11352844
- Egln3: IEP PMID:19349364
- Bnip3: IEP PMID:23698117
- Mir320a: treatment, IEP PMID:27760486; IEP PMID:31089916
- Map3k5: treatment, IMP PMID:23952292
- Il18 (interleukin 18): treatment, IMP PMID:22089199
- Ccl11 (C-C motif chemokine ligand 11): treatment, ISO PMID:22160777
- Il6: ameliorates, ISO PMID:24920753
- Pdgfb: IEP PMID:10550325
- Hsp90b1: treatment, IDA PMID:24166465
- Shh (sonic hedgehog signaling molecule): ISO PMID:24744439
- Src: IEP PMID:12819032
- Tnfrsf1a: ISO PMID:22728466
- Kl: IEP PMID:16204278 | treatment, ISO PMID:16204278
- Mc1r: IEP PMID:18790174
- Inhbb: IEP PMID:27732750
- Fgfr2 (fibroblast growth factor receptor 2): ISO PMID:20591940 | ameliorates, ISO PMID:29344510 | exacerbates, IMP PMID:22688984; ISO PMID:32523960
- Nppa: ISO PMID:20471588
- Nos3: treatment, IEP PMID:18408363; IEP PMID:29291552
- Il10: ISO PMID:28664613 | treatment, IDA PMID:24079335
- Atm: IEP PMID:22768306
- Bcl2: IEP PMID:18221257 | treatment, IEP PMID:29285062
- Has2: IEP PMID:22529164
- H2ax (H2A.X variant histone): treatment, IEP PMID:23726287
- Fgb: IEP PMID:21685370 | treatment, ISO PMID:21685370
- Pdgfrb: IEP PMID:10550325; IMP PMID:12819032
- F3: IEP PMID:25883098
- Myc: IEP PMID:17220792
- Casp3: treatment, IEP PMID:23151253
- Vcam1: IEP PMID:20164827
- Adam2: IEP PMID:11967014
- Cfb: ISO PMID:12538716; ISO PMID:16467447
- Tlr2: ISO PMID:11801667; ISO PMID:20130923 | severity, ISO PMID:22750071 | treatment, IDA PMID:23239000; ISO PMID:23023072
- Ptgis: ISO PMID:30413885
- Calca: IMP PMID:19194162
- Ctla4: ISO PMID:22189844; ISO PMID:9407517
- Col1a1: ameliorates, ISO PMID:24920753
- Fos: ISO PMID:19095962
- Csf1: ISO PMID:19196448; ISO PMID:23143303
- Apoa1: treatment, ISO PMID:18535924
- Serpine1 (serpin family E member 1): ameliorates, ISO PMID:24920753
- Hyal2: IEP PMID:22529164
- Ccl2: ISO PMID:20396927 | ameliorates, ISO PMID:24920753 | treatment, IDA PMID:18650485
- Il1b: IDA PMID:20030532 | ameliorates, ISO PMID:24920753
- Vwf: IEP PMID:12684225
- Slc34a1: IEP PMID:15775707
- Pax2: IEP PMID:12444203
- Nqo1: treatment, IEP PMID:21545725
- Pdgfra: IEP PMID:10550325
- Cited1: ISO PMID:18467665
- Hspa8: IEP PMID:7569112
- Bdkrb1: ISO PMID:18725957
- Bax: treatment, IEP PMID:23151253
- C5<em1Caob>: ameliorates, IMP PMID:41189475
- Igf1r: IEP PMID:10990448
- Il12b: ameliorates, ISO PMID:24920753
- Ep300: IEP PMID:23936185
- Gstm1: IEP PMID:29137244
- Gsr (glutathione-disulfide reductase): treatment, IEP PMID:24630969
- Ddr1: ISO PMID:31383731
- Six2: ISO PMID:18467665
- Tgfb1: ameliorates, ISO PMID:24920753
- Adamts1 (ADAM metallopeptidase with thrombospondin type 1 motif, 1): IEP PMID:18272597
- Slc22a2 (solute carrier family 22 member 2): IEP PMID:21835768
- Ace2 (angiotensin converting enzyme 2): IEP PMID:20528771
- C3: IEP PMID:41189475 | treatment, IEP PMID:19691975
- Elane: treatment, IMP PMID:16980042
- Ogg1: IEP PMID:12531391
- Mir494 (microRNA 494): ameliorates, ISO PMID:23160513
- Hif1a: severity, IMP PMID:22432008 | treatment, IDA PMID:17519789
- Cfh: IEP PMID:20538296 | treatment, ISO PMID:20538296
- Apaf1: treatment, IEP PMID:26362957
- Anxa5: ISO PMID:21918686
- Prnp: ameliorates, IMP PMID:38078417
- C5: IEP PMID:41189475 | ameliorates, IMP PMID:41189475
- Cxcl2: ameliorates, ISO PMID:24920753
- Zfp667: ameliorates, ISO PMID:24920753
- Kmt2a: ISO PMID:31570196
- Ccn1: ameliorates, ISO PMID:24920753
- Nox1: treatment, IEP PMID:34244746
- Dhfr (dihydrofolate reductase): treatment, IEP PMID:18408363
- Wt1: ISO PMID:18467665
- Aldh2: ISO PMID:22022451
- Itgb2: IMP PMID:11007822; ISO PMID:20504838
- Ciita: ISO PMID:14569092
- Faslg: treatment, IEP PMID:29285062
- Egln1: IEP PMID:19349364
- Fga: IEP PMID:21685370
- Ace (angiotensin I converting enzyme): IMP PMID:21680852
- Epo: treatment, ISO PMID:19961832; ISO PMID:25581532
- Akr1a1: ISO PMID:31089212
- Rnls: ISO PMID:23393318
- Eng: IEP PMID:16751653; ISO PMID:16751653
- Ezh2 (enhancer of zeste 2 polycomb repressive complex 2 subunit): ISO PMID:18467665
- Eed: ISO PMID:18467665
- Hsf1: IEP PMID:23102208
- Muc1 (mucin 1, cell surface associated): treatment, IDA PMID:22019164
- Fas: treatment, IEP PMID:29285062
- Nes (nestin): IEP PMID:24503548
- Acta1: ameliorates, ISO PMID:24920753
- Xdh (xanthine dehydrogenase): treatment, IMP PMID:20616412; IMP PMID:22995295
- Drd3: treatment, IDA PMID:25989500
- Csf1r (colony stimulating factor 1 receptor): ISO PMID:23143303
- Serpinc1<em2Mcwi>: IMP PMID:26108065
- Cyp19a1: treatment, IMP PMID:23552495
- Gpx3: IEP PMID:22442209; IEP PMID:37033969
- Pkd2: IEP PMID:12454224
- Map1lc3a: ISO PMID:20075199 | treatment, IEP PMID:26412257
- Suz12: ISO PMID:18467665
- Sirt1 (sirtuin 1): treatment, IEP PMID:22324445
- Il1rn: ISO PMID:16849996; ISO PMID:18363573; ISO PMID:9555664
- Hsp90aa1: treatment, IDA PMID:24166465
- Becn1: treatment, IEP PMID:26412257
- Anxa1: treatment, IDA PMID:20953576
- Adam17: treatment, IEP PMID:22015440
- Lgals3: IEP PMID:10980121
- Tfpi: ISO PMID:11796005
- Slc22a1: IEP PMID:21835768
- Ifng: treatment, ISO PMID:28355607
- Mpo: IEP PMID:22950848; ISO PMID:18055546
- Tnf: IEP PMID:19925291 | ameliorates, ISO PMID:24920753
- Col3a1: ameliorates, ISO PMID:24920753
- Acvr2b: treatment, ISO PMID:27732750
- Adm: IEP PMID:20538296 | treatment, ISO PMID:20538296
- G6pd: IEP PMID:17250641
- Casp7: IEP PMID:17596683
- Adipoq: treatment, ISO PMID:21412771
- Daxx: ISO PMID:18480747
- Ppargc1a: treatment, IDA PMID:24918615
- Nos2: treatment, IEP PMID:18408363
- Ndufb8 (NADH:ubiquinone oxidoreductase subunit B8): IEP PMID:24096033; ISO PMID:22160772
- Havcr1: IEP PMID:23552495; ISO PMID:23019274; ISO PMID:23085062
- Has1: IEP PMID:22529164
- Mir423: treatment, IMP PMID:29137244
- Bmi1: ISO PMID:18467665
- Ikbkb: treatment, IMP PMID:19546526
- Fcgr1a: treatment, ISO PMID:22402584
- Cd40: treatment, IMP PMID:25993320
- Peg10: ISO PMID:16778176
- Cxcr2: ISO PMID:20038794
- Lcn2: IEP PMID:23364806; ISO PMID:20181666; ISO PMID:23085062; 1 more
- Mir146a: treatment, IEP PMID:27760486
- Serpinc1: IMP PMID:26108065 | severity, IMP PMID:26108065
- Nr4a1 (nuclear receptor subfamily 4, group A, member 1): ISO PMID:22343121 | severity, ISO PMID:22343121
- Hyal1: IEP PMID:22529164
- Nfe2l2: treatment, IEP PMID:31089916
- Lep: resistance, IDA PMID:22969992
- Serpina1: treatment, ISO PMID:28235038

Further genes annotated to more specific terms (11):
- Aco1 (aconitase 1)
- Alb (albumin)
- Ccl3 (C-C motif chemokine ligand 3)
- Ccn2 (cellular communication network factor 2)
- Clu (clusterin)
- Cs (citrate synthase)
- Mmp3 (matrix metallopeptidase 3)
- Mmp7 (matrix metallopeptidase 7)
- Pdgfa (platelet derived growth factor subunit A)
- Plau (plasminogen activator, urokinase)
- Pparg (peroxisome proliferator-activated receptor gamma)

Disease: Kidney Reperfusion Injury
Adverse functional, metabolic, or structural changes in ischemic tissues resulting from the restoration of blood flow to the kidney, including swelling; hemorrhage; necrosis; and damage from free radicals.
Identifier: DOID:9006223
Synonyms: Kidney Ischemia-Reperfusion Injury; Renal Ischemia-Reperfusion Injury; Renal Reperfusion Injury
Parent terms: is a acute kidney failure; is a Reperfusion Injury
Child terms with annotated genes: Chronic Allograft Nephropathy (15)
